Compound: ETOXADROL
Species: Homo sapiens
Database: Probes & Drugs

Targets (7):
- GRIN1 (glutamate ionotropic receptor NMDA type subunit 1): biochemical pActivity 6.97
- GRIN2A (glutamate ionotropic receptor NMDA type subunit 2A): biochemical pActivity 6.97
- GRIN2B (glutamate ionotropic receptor NMDA type subunit 2B): biochemical pActivity 6.97
- GRIN2C (glutamate ionotropic receptor NMDA type subunit 2C): biochemical pActivity 6.97
- GRIN2D (glutamate ionotropic receptor NMDA type subunit 2D): biochemical pActivity 6.97
- GRIN3A (glutamate ionotropic receptor NMDA type subunit 3A): biochemical pActivity 6.97
- GRIN3B (glutamate ionotropic receptor NMDA type subunit 3B): biochemical pActivity 6.97
